# PMC6748048 F3

Organism: Homo sapiens
Source: Enrichr library PFOCR Pathways 2023
Set type: genes read from a pathway figure of a published paper
Resource: https://pfocr.wikipathways.org/

Genes (17):
- MYD88 (MYD88 innate immune signal transduction adaptor)
- PATJ (PATJ crumbs cell polarity complex component)
- PTPN14 (protein tyrosine phosphatase non-receptor type 14)
- ILK (integrin linked kinase)
- MST1 (macrophage stimulating 1)
- MSN (moesin)
- CRB3 (crumbs cell polarity complex component 3)
- VGLL4 (vestigial like family member 4)
- AMOT (angiomotin)
- LATS1 (large tumor suppressor kinase 1)
- INSM1 (INSM transcriptional repressor 1)
- NF2 (NF2, moesin-ezrin-radixin like (MERLIN) tumor suppressor)
- SCRIB (scribble planar cell polarity protein)
- LATS2 (large tumor suppressor kinase 2)
- SAV1 (salvador family WW domain containing protein 1)
- SRC (SRC proto-oncogene, non-receptor tyrosine kinase)
- APP (amyloid beta precursor protein)

Study: PMC6748048
